ITM2A (Homo sapiens): relations recorded in curated interaction databases

ITM2A interacts with APP (IntAct) [PMID 15983050]; ATP12A (IntAct/BioGRID) [PMID 28514442, 33961781]; ATP7A (IntAct/BioGRID) [PMID 28514442, 33961781]; ATP7B (IntAct/BioGRID) [PMID 28514442, 33961781]; CLDN7 (IntAct/BioGRID) [PMID 32296183]; DDR1 (BioGRID) [PMID 33961781]; DNAJC16 (IntAct/BioGRID) [PMID 28514442, 33961781]; FCGR1A (IntAct/BioGRID) [PMID 32296183]; FNDC9 (IntAct/BioGRID) [PMID 32296183]; HLA-DOA (IntAct/BioGRID) [PMID 28514442, 33961781]; KLHL36 (IntAct/BioGRID) [PMID 28514442, 33961781]; LGR4 (IntAct/BioGRID) [PMID 28514442, 33961781]; MEOX2 (IntAct/BioGRID) [PMID 25416956]; NDUFB5 (IntAct/BioGRID) [PMID 28514442, 33961781]; RNF2 (BioGRID) [PMID 24457600]; RSPRY1 (IntAct/BioGRID) [PMID 28514442, 33961781]; SIT1 (IntAct/BioGRID) [PMID 32296183]; SLC22A18 (IntAct/BioGRID) [PMID 28514442]; SPG7 (IntAct/BioGRID) [PMID 28514442]; TMED9 (IntAct/BioGRID) [PMID 32296183]; TMEM179B (IntAct) [PMID 32296183]; TRIM14 (BioGRID) [PMID 29053956].